Organism: Homo sapiens
Source: TargetScanHuman 8.0
Method: default predictions from seed matches in 3' UTRs; a lower score predicts stronger repression

Cumulative weighted context++ score -0.4 or lower (93):
ADAMTS5 APOO ARF6 ARSJ ASAH2B BEND3 BHLHE40 BLOC1S6 C2CD5 C2orf69 CDON CLVS1 CPNE2 CPOX CREBRF CTD-2140B24.4 CTD-2228K2.5 CTDSPL DCUN1D1 DERL1 E2F5 EPC2 ESM1 EXOSC3 FBXO34
GABRA1 GALNT4 GSKIP HDIP1 HMBS ITSN1 KLF6 KRABD4 LRRC8D LYRM1 MED8 METAP1 MTURN NCALD NPEPPS NUS1 OSBPL3 PCNP PET117 PNRC2 POC1B-GALNT4 PRKCD PRKN RAB3IP RBAK
RBBP7 RLF RNF34 RORB S1PR1 SALL4 SCD SIM1 SRSF7 TCERG1 TENT4B TNFRSF11B ZFAND6 ZFP14 ZFP30 ZFP36L1 ZFP62 ZFP82 ZIK1 ZKSCAN1 ZNF136 ZNF23 ZNF256 ZNF266 ZNF268
ZNF283 ZNF286B ZNF300 ZNF302 ZNF33B ZNF397 ZNF426 ZNF470 ZNF471 ZNF487 ZNF594 ZNF655 ZNF667 ZNF699 ZNF780B ZNF781 ZNF788P ZNF791

Score from -0.4 to -0.2 (338):
AAK1 AC012215.1 ACAP2 ACTA2 ACVR1C ACVR2A ADAM11 ADGRB3 ADO AFTPH AGFG1 AK3 AKIRIN1 ANKFY1 ANKRD13C AP1AR AP1S3 ARHGEF3 ARL1 ARL5A ASAH2 ATP1B1 B3GALT1 B4GALT1 BAG4
BCL2 BCL2L11 BCLAF1 BRD1 BTBD3 C6orf89 CALCR CALM1 CALR CAMKK1 CAPRIN2 CARD11 CBLB CBX4 CBX7 CCAR1 CCL8 CCNJ CD163 CD69 CLASP1 CNTN4 COL16A1 CPEB4 CREBZF
CRIM1 CTTNBP2NL CUL4A DCAF16 DCBLD2 DDIT4 DDX3Y DDX52 DEK DEPTOR DMXL2 DNAJA4 DNAJC13 DOCK7 DRAM1 DUSP10 DUSP6 DYNC1LI2 EIF4A2 ELAVL4 EMSY ENAH ETS1 EVI2A FAM222B
FAM3C FBXL17 FBXO33 FHDC1 FHIP1A FHIP1B FIGN FKBP1A FLT1 FMNL2 FOXP1 GATA6 GHITM GLB1L GNAO1 GOT2 GPBP1 GPCPD1 GPD1L GPD2 GPR137C GREB1L HEXIM1 HEY2 HLF
HMGB2 HOXA1 HOXA11 HOXB4 HOXB8 HOXC8 HOXD1 HS3ST3A1 HS6ST1 HSP90B1 IGF2BP2 IGSF11 IL1A IMPG2 IPO8 IPPK IQCJ-SCHIP1 ITGB8 KANK1 KATNBL1 KIF3A KIF3B KLF15 KLF7 KLHL2
KLHL5 KMT2E KPNA4 KRAS LARP4 LBR LCLAT1 LHX9 LIF LIN28A LIN28B LMO1 LMO3 LPCAT2 LRBA LRIG2 LRRC32 LRRFIP1 MAGOHB MAMDC2 MAP2K1 MAP3K3 MARK1 MB21D2 MBOAT1
MBOAT2 MBTPS2 MELK METAP2 MIER3 MLF1 MOB3B MPP7 MSANTD3-TMEFF1 MTPN NAA50 NEK7 NEXMIF NFATC2IP NIPAL4 NKAIN2 NKRF NLN NMT2 NOVA1 NPTN NR4A3 NR6A1 NWD2 ONECUT2
OTOGL PALS1 PAM PARM1 PAWR PAX5 PAX9 PBX3 PCDHA1 PCDHA10 PCDHA11 PCDHA12 PCDHA13 PCDHA2 PCDHA3 PCDHA4 PCDHA5 PCDHA6 PCDHA7 PCDHA8 PCDHA9 PCDHAC1 PCDHAC2 PDAP1 PDCD4
PDHX PDIA6 PDXDC1 PHIP PHLDA1 PHOX2B PHTF2 PI4K2B PIK3R3 PITPNB PKNOX2 PLAG1 PLAU PLCL2 PLEKHA3 PLPP3 PNISR POLA1 PPFIA1 PPIP5K2 PPP3R1 PPP4R2 PRDM4 PROX1 PROX2
PSPC1 PTBP2 PTGR3 QDPR QKI RAB11A RAB30 RAB8B RABGEF1 RAN RASSF1 RASSF6 RBM47 RCAN3 RNF145 RNF182 RORA RPS6KB1 RSPO2 SCHIP1 SCOC SEC24C SELENOI SELENOK SEMA4G
SERTAD2 SERTAD4 SH2B3 SHE SIN3B SIPA1L2 SIRT1 SIX2 SLA SLC10A7 SLC19A2 SLC25A24 SLC25A37 SLC25A4 SLC26A4 SLC2A3 SLC35E1 SLITRK1 SLMAP SMAP1 SMCO1 SNAI2 SNN SOWAHA SPECC1L
SPP1 SPRY4 SRPK2 SS18L1 SSBP2 SSX2IP ST8SIA3 ST8SIA4 SYNPR TAF13 TAFA2 TARDBP TBC1D4 TBPL1 TCF7L2 TGFBR1 TGFBR2 THBS4 TMED4 TMEFF1 TMEM106B TMEM131 TMEM132D TMEM165 TMEM178B
TMEM87B TMEM94 TMF1 TNF TOR1AIP2 TRIM2 TRNP1 TSC22D2 TTC39A TXNDC12 UBE2W UBN2 UBP1 UNC5A USP42 USP9Y WASF1 WDR82 WHAMM WNK1 WNT9A WSB2 YOD1 ZCCHC14 ZDHHC3
ZDHHC7 ZFP36L2 ZFP69B ZIC2 ZIC3 ZNF200 ZNF449 ZNF514 ZNF536 ZNF562 ZNF597 ZNF800 ZSWIM1

Score weaker than -0.2, or not scored (938):
ABHD13, ABI1, ABI3BP, ABTB2, ACAN, ACER3, ACSL6, ACTRT3, ACVR2B, ADAMTS1, ADAMTS18, ADAMTSL1, ADARB1, ADARB2, ADAT2, ADCY9, AFAP1, AFF1, AFG3L2, AGO4, AHNAK, AKAP5, AKT3, AL021546.6, AL590483.1,
AMER2, ANAPC16, ANK1, ANKRD33B, ANKRD44, ANKRD50, ANKRD52, ANP32A, ANXA11, AP1G1, AP5M1, APBA1, APLP2, ARF3, ARFGEF3, ARHGEF37, ARID2, ARIH1, ARL3, ARNT2, ARRDC3, ASIC1, ASTN1, ASXL2, ASXL3,
ATF2, ATG2B, ATG7, ATL3, ATM, ATMIN, ATP11A, ATP11C, ATP2A2, ATP2B1, ATP2B2, ATP8A1, ATP8B1, ATP8B2, ATRNL1, ATXN1, ATXN3, ATXN7, AVL9, B3GNT4, BAAT, BACH2, BAZ1A, BAZ2A, BAZ2B,
BCL6, BCL9, BCR, BEND4, BICDL1, BIRC6, BMF, BMP3, BMPR2, BNC2, BPTF, BRAP, BRWD1, BTG2, C1GALT1, C1orf50, C6orf62, C8orf44-SGK3, CACNA2D1, CACNA2D2, CAMK2G, CAMSAP1, CAMSAP2, CAMTA2, CAND1,
CARD10, CARM1, CASP10, CBFA2T2, CBFA2T3, CBX5, CBX8, CCDC117, CCDC6, CCDC85A, CCDC92, CCN1, CCNB1, CCNDBP1, CCNG1, CCNK, CCNQ, CCP110, CD2AP, CD4, CDC27, CDC42BPA, CDC5L, CDC73, CDH8,
CDK17, CDK8, CDKL2, CDS2, CDX2, CDYL, CECR2, CELSR3, CENPO, CEP135, CEP350, CEP97, CHCHD4, CHD1, CHD7, CHD9, CHIC1, CHMP1B, CHMP3, CHRM3, CHURC1, CKAP4, CLCC1, CLIP1, CLMN,
CLOCK, CLUH, CMPK2, CNKSR2, CNKSR3, CNNM2, CNOT1, CNOT2, CNOT6L, CNR1, CNTNAP2, COL5A1, COLQ, COPS2, CORO1C, CPD, CPSF6, CPT1A, CREB1, CREBL2, CRISPLD1, CRPPA, CRYBG3, CSNK1A1, CSNK1G1,
CSNK1G3, CSRNP3, CSTF3, CTC-432M15.3, CTIF, CTNND1, CUL3, CUL5, CXADR, CXXC5, CYLD, CYP26B1, CYRIA, DAZAP2, DCLK1, DCLK3, DDX3X, DDX5, DERL2, DESI2, DGCR2, DIP2A, DIP2B, DIP2C, DIXDC1,
DLG2, DLGAP2, DMTN, DNAJB1, DNAJB14, DNAJC21, DNAJC3, DNAJC5, DNAL1, DOCK10, DOCK4, DORIP1, DPP6, DPYSL2, DR1, DRD1, DSC1, DTNA, DUSP5, DYNLL2, DYRK2, E2F7, ECT2L, EED, EEIG1,
EGR1, EGR3, ELAPOR2, ELAVL2, ELN, ELP4, EMC1, EML1, EMX2, EN2, ENOX2, ENPP1, ENTPD6, EPB41, EPB41L3, EPC1, EPHA4, EPHA7, EPN2, ERF, ERG, ERI1, ERLIN2, ERMN, ERO1A,
ESD, ESR1, ETNK1, ETV6, EVX1, EVX2, EXO1, EXOSC2, EXT1, EYA3, F2R, FAF1, FAM135A, FAM13B, FAM171A1, FAM216B, FAM89A, FAXC, FBXL3, FBXO11, FBXO41, FBXO45, FBXO48, FGD4, FGFR3,
FHAD1, FLJ00104, FMR1, FNBP4, FNDC3A, FNDC3B, FNIP2, FOS, FOXB1, FOXK1, FOXP2, FRS2, FRYL, FSD1L, FSTL1, FTO, G3BP2, G6PC3, GABRA4, GABRB1, GABRQ, GAD2, GALNT16, GAPVD1, GAS7,
GATC, GCC2, GCNT2, GCNT4, GDI1, GDPD1, GFPT1, GID4, GIGYF1, GJA9, GLCCI1, GLIS3, GMFB, GMPS, GNAQ, GNB4, GNG2, GOLGA1, GPR180, GPSM1, GRB10, GRIA2, GRID1, GRIK2, GRIK3,
GRK2, GRM1, GRM5, GRM7, GSE1, GUCY1A2, HAND2, HAPLN1, HAUS3, HCN1, HCN2, HDAC9, HECA, HECW2, HEPHL1, HGF, HIC2, HINT3, HIPK1, HIPK2, HIPK3, HLTF, HMGB1, HMX1, HNRNPA0,
HNRNPH1, HNRNPK, HNRNPR, HOMER1, HOXB5, HS2ST1, HSPA5, HTR2C, HTT, HYCC2, HYOU1, IARS2, IGDCC3, IGF2BP3, IL1RAPL1, IL6ST, ILF3, ING5, INHBA, INO80, INO80D, INPP5A, INPP5E, IPMK, IPO5,
IQGAP2, IQSEC2, IRS2, ITGA1, ITGA3, ITGA6, JADE2, JARID2, JAZF1, JCAD, KARS1, KAT2B, KAT7, KCMF1, KCNA4, KCNC2, KCNH1, KCNJ10, KCNJ15, KCNK10, KCNK12, KCNN3, KCNQ5, KCTD10, KCTD16,
KDM5A, KIAA1549L, KITLG, KLF3, KLHL14, KLHL15, KLHL29, KLHL3, KLHL36, KLHL42, KMT2A, KMT2C, KPNA1, KPNB1, KREMEN1, KRT222, KSR1, L1CAM, LAMC1, LCOR, LEMD3, LGALSL, LGI2, LIMCH1, LIN7C,
LLPH, LMBRD2, LMTK2, LNX2, LOX, LPCAT1, LPGAT1, LPP, LRP12, LRP4, LRP6, LRRN1, LUZP1, MAB21L2, MADD, MAEA, MAN2A1, MAP1A, MAP1B, MAP3K10, MAP3K2, MAP3K8, MAP3K9, MAP4K4, MAPK1,
MAPK1IP1L, MAPK8, MAPRE2, MAPT, MARCHF6, MARCKS, MBD2, MBLAC2, MBNL1, MBNL2, MCC, MCL1, MCUR1, MECP2, MED12L, MED26, MEF2A, MEGF9, MEX3A, MEX3B, MFAP3L, MFSD6, MGA, MGAT2, MID2,
MIDEAS, MIGA2, MINAR1, MINK1, MIP, MITF, MKNK2, MLEC, MLXIP, MME, MMP14, MNX1, MOSPD1, MSI1, MSI2, MSL2, MTCL1, MTF1, MTF2, MTMR10, MTMR12, MTMR9, MTX3, MYBL1, MYCBP,
MYCBP2, MYO1E, NAA15, NAA20, NAALADL2, NAB1, NACC2, NBEA, NCOA2, NDRG2, NDRG4, NEGR1, NEURL1B, NFAT5, NFATC2, NFIB, NIPBL, NKAP, NKX3-2, NLK, NME1, NMNAT2, NMT1, NOG, NOL4,
NOTCH2, NPTXR, NR1D2, NR2C2, NR3C1, NRAS, NREP, NRP1, NRXN1, NSG1, NSMAF, NUCKS1, NUDT21, NUFIP2, NUP155, OGT, ONECUT3, OSBPL8, OTUD4, OTULIN, PACS2, PAFAH1B1, PAFAH1B2, PAK4, PAK5,
PALM2AKAP2, PAN3, PANK3, PAPOLG, PAQR3, PARP2, PBX1, PCSK1, PDCD6IP, PDE10A, PDE3A, PDE5A, PDGFRA, PDIK1L, PDK4, PDPK1, PEAK1, PGM2L1, PGR, PGRMC2, PHACTR2, PHACTR4, PHC3, PHF2, PHF3,
PHLPP2, PI4K2A, PIAS1, PICALM, PIK3C2A, PIK3CB, PIP4K2B, PJA2, PKDCC, PKN2, PKNOX1, PKP2, PLA2G4A, PLCXD3, PLEK, PLPPR4, PLXDC2, PLXNC1, PNRC1, PODXL, POLQ, POM121C, POU2F1, PPARA, PPP1CB,
PPP1R12B, PPP1R2, PPP1R3B, PPP1R3E, PPP2R2C, PPP2R5E, PPP6C, PRDM1, PRICKLE2, PRIMA1, PRKAR2A, PRKCE, PRKG1, PRLR, PROSER1, PRPF40A, PRRC2C, PSAP, PSD3, PTBP3, PTEN, PTGR2, PTPN4, PTPN9, PTPRE,
PUM1, PURB, QSER1, RAB11FIP2, RAB27B, RAB3C, RAB3GAP2, RAB3IL1, RAD21, RAD23B, RALA, RALBP1, RALGAPA2, RALGAPB, RANBP3, RAP1B, RAPGEF2, RASA2, RASAL2, RASL10B, RASSF2, RASSF8, RBM22, RBM25, RBM26,
RBM27, RCN2, RCOR1, RECK, RESF1, RFTN2, RFX2, RFX3, RGMA, RIMKLB, RIN2, RLIM, RMND5A, RNF103-CHMP3, RNF125, RNF141, RNF144B, RNF146, RNF150, RNF152, RNF169, RNF217, RNF32, RNF38, RNF43,
RNF8, ROBO2, RP11-644F5.10, RPN2, RPS6KA3, RPS6KA6, RSF1, RTKN2, RUBCN, RUNX1, SACM1L, SALL3, SAMD12, SAMD4A, SAMHD1, SBNO1, SCAI, SCML2, SECISBP2, SEL1L, SEMA3C, SEMA4C, SEMA4F, SENP1, SENP2,
SEPTIN11, SEPTIN3, SEPTIN8, SERPINE1, SESN3, SF1, SFMBT1, SFRP4, SGK3, SGTB, SHC3, SHISAL1, SHOC2, SHROOM3, SIAE, SIK3, SIPA1L1, SIX4, SLAIN2, SLC12A5, SLC16A6, SLC16A7, SLC25A12, SLC25A25, SLC25A36,
SLC25A53, SLC26A9, SLC2A14, SLC30A1, SLC35A3, SLC35F1, SLC35F3, SLC35G1, SLC38A2, SLC44A1, SLC4A10, SLC6A2, SLC7A11, SLC8A1, SLC9A6, SLC9A8, SLF2, SLIT1, SLITRK3, SLITRK4, SLX4, SMAD2, SMAD7, SMG7, SNAP25,
SNX30, SOCS2, SOCS3, SOCS4, SOS1, SOX5, SOX6, SP1, SPAG9, SPIRE1, SPTY2D1, SRCIN1, SRGAP1, SRGAP2, SRSF10, SRSF11, SRSF5, STAT3, STAU1, STC1, STIM2, STK10, STOX2, STRN, STXBP5,
STXBP6, SUDS3, SUGT1, SUSD6, SVIP, SYNE1, SYPL2, SYT3, TAB3, TADA2B, TAF4, TAF9B, TANC2, TAOK1, TBC1D1, TBC1D14, TBC1D24, TBC1D2B, TBC1D9, TBCEL, TBL1X, TBL1XR1, TBX18, TDRD6, TEAD1,
TENT5C, TFAM, TGFBR3, TGIF2, THAP1, THBS2, THRA, THRB, TIAL1, TIMP3, TLK2, TM9SF3, TM9SF4, TMCC1, TMEM127, TMEM132B, TMEM134, TMEM135, TMEM151B, TMEM181, TMEM242, TMEM47, TMEM64, TMEM71, TMX3,
TNFAIP1, TNIK, TNPO1, TNRC6B, TNS1, TNS3, TOGARAM1, TOPBP1, TOX, TPST2, TRAK2, TRANK1, TRERF1, TRIM13, TRIM3, TRIM71, TRIP4, TRPM3, TRPM7, TRPV3, TRRAP, TSFM, TTBK1, TTC39B, TTLL7,
TUB, TUBB, TUBD1, TULP4, TUSC3, TXK, UBA6, UBE2B, UBE2D3, UBE2J1, UBE2N, UBE2T, UBE3C, UBR2, UGCG, UNC5D, UNC80, UNKL, USF3, USP15, USP33, USP47, USP6NL, USP8, USP9X,
VANGL1, VCAM1, VCAN, VGLL4, VHL, VKORC1L1, WASL, WDFY2, WDFY3, WDR37, WIF1, WNK3, WSCD2, WWC2, XIAP, XPO7, XRN1, XYLT1, YIPF4, YIPF6, YLPM1, YTHDC1, YTHDC2, YTHDF2, YTHDF3,
YWHAB, YWHAG, YWHAZ, YY1, ZBTB20, ZBTB34, ZBTB4, ZBTB41, ZBTB43, ZBTB7A, ZBTB8B, ZC3H6, ZDHHC21, ZEB1, ZEB2, ZFAND5, ZFHX3, ZFHX4, ZFP1, ZFX, ZMYND11, ZNF207, ZNF236, ZNF24, ZNF280B,
ZNF292, ZNF394, ZNF613, ZNF618, ZNF652, ZNF654, ZNF664, ZNF697, ZNF704, ZNF772, ZNRF2, ZSCAN12, ZZZ3

microRNA family: miR-181-5p (seed ACAUUCA)
Members: hsa-miR-181a-5p AACAUUCAACGCUGUCGGUGAGU; hsa-miR-181b-5p AACAUUCAUUGCUGUCGGUGGGU; hsa-miR-181c-5p AACAUUCAACCUGUCGGUGAGU; hsa-miR-181d-5p AACAUUCAUUGUUGUCGGUGGGU; hsa-miR-4262 GACAUUCAGACUACCUG
